Organism: Mus musculus
Source: TISSUES (Jensen lab), knowledge channel; confidence from 1 to 5
Aspect: BrendaTissueOBO

Genes annotated directly (1):
- Angptl4 (angiopoietin-like 4): confidence 4, UniProtKB-RC

Further genes annotated to more specific terms (28):
Rpl10, Ap3s1, Stx7, Rpl10-ps3, Fcor, Enpp2, Atf5, Adipoq, Stxbp3, Arhgap33, Tlr2, Scd1, Syncrip, Plin4, Scyl1, Rtn4, Mrap, Pcx, Trip10, Stx4a, Tcf3, Flot1, Atf4, Scd2, Pik3c2a,
Plin2, Timm8a1, Tpra1

Term: white adipose tissue
The adipose tissue comprising the bulk of the body fat.
Identifier: BTO:0001456
Parent terms: is a adipose tissue
Child terms with annotated genes: adipocyte (29)
